# TG(18:3(9Z,12Z,15Z)/14:1(9Z)/20:5(5Z,8Z,11Z,14Z,17Z))

Organism: Homo sapiens
Source: Harmonizome dataset HMDB Metabolites of Enzymes
Set type: metabolite
Association: protein-metabolite associations by manual literature curation
Measurement: association by literature curation

Genes (34):
- APOA1 (apolipoprotein A1)
- APOA4 (apolipoprotein A4)
- APOA5 (apolipoprotein A5)
- APOB (apolipoprotein B)
- APOC3 (apolipoprotein C3)
- APOE (apolipoprotein E)
- CD36 (CD36 molecule (CD36 blood group))
- CEL (carboxyl ester lipase)
- CES1 (carboxylesterase 1)
- CETP (cholesteryl ester transfer protein)
- CPT1A (carnitine palmitoyltransferase 1A)
- CPT1B (carnitine palmitoyltransferase 1B)
- CPT2 (carnitine palmitoyltransferase 2)
- DGAT1 (diacylglycerol O-acyltransferase 1)
- DGAT2 (diacylglycerol O-acyltransferase 2)
- LIPA (lipase A, lysosomal acid type)
- LIPC (lipase C, hepatic type)
- LIPE (lipase E, hormone sensitive type)
- LIPF (lipase F, gastric type)
- LIPG (lipase G, endothelial type)
- LPL (lipoprotein lipase)
- MGLL (monoglyceride lipase)
- MOGAT1 (monoacylglycerol O-acyltransferase 1)
- MOGAT2 (monoacylglycerol O-acyltransferase 2)
- MOGAT3 (monoacylglycerol O-acyltransferase 3)
- MTTP (microsomal triglyceride transfer protein)
- P4HB (prolyl 4-hydroxylase subunit beta)
- PLB1 (phospholipase B1)
- PNLIP (pancreatic lipase)
- PNLIPRP1 (pancreatic lipase related protein 1)
- PNLIPRP2 (pancreatic lipase related protein 2 (gene/pseudogene))
- PNPLA3 (patatin like domain 3, 1-acylglycerol-3-phosphate O-acyltransferase)
- PNPLA4 (patatin like domain 4, phospholipase and triacylglycerol lipase)
- SLC27A1 (solute carrier family 27 member 1)

Link: http://www.hmdb.ca/metabolites/HMDB55200
